Organism: Caenorhabditis elegans
Source: Gene Ontology annotations
Aspect: biological process
Evidence codes: IBA biological aspect of ancestor; IEA electronic annotation; IMP mutant phenotype

Genes annotated directly (6):
- unc-57 (Endophilin-A homolog): involved in, IMP PMID:22157748
- unc-11 (Phosphatidylinositol-binding clathrin assembly protein unc-11): involved in, IEA; IBA
- dpy-23 (AP-2 complex subunit mu): involved in, IMP PMID:25303366; IBA
- aps-2 (AP complex subunit sigma): involved in, IMP PMID:25303366; IEA
- fcho-1 (FCH domain only protein 2): involved in, IMP PMID:25303366; IBA
- apa-2 (AP-2 complex subunit alpha): involved in, IMP PMID:25303366; IEA; IBA

Genes annotated directly: involved in, IBA (4):
dnj-25, clic-1, unc-41, epn-1

Further genes annotated to more specific terms (2):
- unc-26 (Synaptojanin)
- itsn-1 (Intersectin-1;SH3 domain-containing protein)

GO term: clathrin-dependent endocytosis
An endocytosis process that begins when material is taken up into clathrin-coated pits, which then pinch off to form clathrin-coated endocytic vesicles.
Identifier: GO:0072583
Synonyms: clathrin coated pit-dependent endocytosis; clathrin-mediated endocytosis; CME
Parent terms: is a receptor-mediated endocytosis
Child terms with annotated genes: clathrin coat disassembly (2); clathrin-dependent synaptic vesicle endocytosis (1)
